Organism: Sus scrofa
Source: Gene Ontology annotations
Aspect: biological process
Evidence codes: IBA biological aspect of ancestor; IEA electronic annotation

Genes annotated directly (1):
- SLBP: involved in, IBA; IEA

Genes annotated directly: involved in, IBA (10):
- A0A8W4FCQ0
- A0A8W4FHW6
- A0A8W4FJN0
- A0A8W4FPE7
- F1SA35
- FMR1 (Fragile X messenger ribonucleoprotein 1)
- FXR1 (FMR1 autosomal homolog 1)
- FXR2 (FMR1 autosomal homolog 2)
- LOC100515533 (histone RNA hairpin-binding protein)
- PEG10 (paternally expressed 10)

Genes annotated directly: involved in, IEA (8):
- NXT1
- F1RYG7
- QKI (QKI, KH domain containing RNA binding)
- NXF1 (nuclear RNA export factor 1)
- NUP35 (nucleoporin 35)
- NXT2
- NUTF2
- KIF5C (kinesin family member 5C)

Further genes annotated to more specific terms (45):
DDX39A, XPO1, THOC2, NUP214, NCBP3, LOC100524144, DDX19B, THOC5, PABPN1, ENY2, NUP133, NUP93, NUP88, NUP160, SRSF3, A0A5G2QIU1, THOC6, THOC3, NCBP1, YTHDC1, RBM8A, CHTOP, DDX39B, POLDIP3, A0A8W4F892,
THOC1, TPR, ZC3H11A, MAGOH, RBM15B, EIF4A3, PCID2, F1RYG3, NCBP2, NCBP2L, MCM3AP, NUP107, A0A8W4FGL5, DDX25, SEM1, FYTTD1, SARNP, ZC3H11D, GLE1, NUP85

GO term: mRNA transport
The directed movement of mRNA, messenger ribonucleic acid, into, out of or within a cell, or between cells, by means of some agent such as a transporter or pore.
Identifier: GO:0051028
Parent terms: is a RNA transport
Child terms with annotated genes: mRNA export from nucleus (50)
